dendrite self-avoidance
Macaca mulatta, Gene Ontology annotations

The process in which dendrites recognize and avoid contact with sister dendrites from the same cell.

Identifier: GO:0070593
Synonyms: dendrite repulsion
Parent terms: is a neuron recognition
Aspect: biological process
Evidence codes: IBA biological aspect of ancestor

Genes annotated directly: involved in, IBA (11):
BSG, CNTN2, DSCAM, DSCAML1, EMB, IGSF9, MYPN, NEXN, NPTN, PALLD, ROBO4
